Disease: vascular disease
Species: Rattus norvegicus
Database: Rat Genome Database disease ontology annotations
Description: A cardiovascular system disease that primarily affects the blood vessels which includes the arteries, veins and capillaries that carry blood to and from the heart.
Identifier: DOID:178
Synonyms: vascular diseases; vascular disorder; vascular tissue disease
Parent terms: is a cardiovascular system disease
Child terms with annotated genes: artery disease (1861); ischemic colitis (2); thrombosis (145); STING-associated vasculopathy with onset in infancy (1); retinal vasculopathy with cerebral leukodystrophy (1); hereditary arterial and articular multiple calcification syndrome (15); anterior ischemic optic neuropathy (11); varicocele (11); capillary disease (46); cholesterol embolism (2); retinal vascular disease (206); angiodysplasia (1); hepatic vascular disease (80); ischemia (1512); peripheral vascular disease (379); scimitar syndrome (7); vascular hemostatic disease (267); cerebrovascular disease (1042); compartment syndrome (2); vasculitis (175); vein disease (132); Superior Vena Cava Syndrome (1); Vascular System Injuries (18); Embolism and Thrombosis (177); Aneurysm (184); Vascular Neoplasms (1); Arterial Injury (77); Pontine Microangiopathy and Leukoencephalopathy, Autosomal Dominant (2); Reperfusion Injury (830); Angiomatosis (16); Mesenteric Ischemia (4); Veno-Occlusive Disease (12); Vascular Fistula (15); Spontaneous Coronary Artery Dissection (3); Spinal Cord Vascular Diseases (16); Vascular Tissue Neoplasms (240); Myocardial Ischemia (952); Hyperemia (17); vascular skin disease (179)
Further genes annotated only to more specific terms: 2766
Evidence codes: IEP expression pattern; ISO sequence orthology

Genes annotated directly (27):
- Adipoq (adiponectin, C1Q and collagen domain containing): ISO PMID:17893004
- Adm2 (adrenomedullin 2): ISO from CTD PMID:19910445
- Agt (angiotensinogen): ISO from CTD PMID:29706566
- Ahr (aryl hydrocarbon receptor): ISO from CTD PMID:25482063
- Aldh2 (aldehyde dehydrogenase 2 family member): ISO from CTD PMID:18596060
- Cps1 (carbamoyl-phosphate synthase 1): ISO PMID:14718356
- Epo (erythropoietin): ISO from CTD PMID:25013951
- Fbln5 (fibulin 5): ISO from CTD PMID:12189163
- Fgf21 (fibroblast growth factor 21): ISO from CTD PMID:29706566
- Gcg (glucagon): ISO from CTD PMID:10464538
- Glo1 (glyoxalase 1): ISO PMID:18079478
- Hgf (hepatocyte growth factor): ISO from CTD PMID:15071489
- Ikbkb (inhibitor of nuclear factor kappa B kinase subunit beta): ISO from CTD PMID:29036520
- Il15 (interleukin 15): ISO PMID:16321364
- Il1rn (interleukin 1 receptor antagonist): ISO PMID:22081301
- Lgals3 (galectin 3): ISO from CTD PMID:27870162
- Mthfr (methylenetetrahydrofolate reductase): ISO from CTD PMID:19646848
- Myl9 (myosin light chain 9): ISO from CTD PMID:18511912
- Mylk (myosin light chain kinase): ISO from CTD PMID:18511912
- Pkd2 (polycystin 2, transient receptor potential cation channel): ISO from CTD PMID:25013951
- Pros1 (protein S): ISO PMID:19729839
- Ptpn11 (protein tyrosine phosphatase, non-receptor type 11): ISO from ClinVar PMID:11992261
- Slc12a3 (solute carrier family 12 member 3): ISO from CTD PMID:23348737
- Sod2 (superoxide dismutase 2): ISO from CTD PMID:18596060
- Timp1 (TIMP metallopeptidase inhibitor 1): IEP PMID:17569694; ISO from CTD PMID:17569694
- Tnf (tumor necrosis factor): ISO from CTD PMID:14965870
- Vkorc1 (vitamin K epoxide reductase complex, subunit 1): ISO from CTD PMID:16549638

Genes annotated directly: ISO from ClinVar (4):
- Bptf (bromodomain PHD finger transcription factor)
- Eef1a2 (eukaryotic translation elongation factor 1 alpha 2)
- Hivep2 (HIVEP zinc finger 2)
- Rai1 (retinoic acid induced 1)
